GO term: positive regulation of synaptic transmission, dopaminergic
Species: Sus scrofa
Database: Gene Ontology annotations
Description: Any process that activates, maintains or increases the frequency, rate or extent of dopaminergic synaptic transmission, the process of communication from a neuron to another neuron across a synapse using the neurotransmitter dopamine.
Identifier: GO:0032226
Synonyms: up regulation of synaptic transmission, dopaminergic; up-regulation of synaptic transmission, dopaminergic; upregulation of synaptic transmission, dopaminergic
Parent terms: is a regulation of synaptic transmission, dopaminergic; is a positive regulation of synaptic transmission
Regulates: positively regulates synaptic transmission, dopaminergic
Aspect: biological process
Evidence codes: IEA electronic annotation

Genes annotated directly (2):
- ARRB2 (arrestin beta 2): involved in, IEA
- FLOT1 (flotillin 1): involved in, IEA
